LINC01802
Homo sapiens, Enrichr library lncHUB lncRNA Co-Expression

Set type: genes whose expression correlates most with the named gene across public RNA-seq samples
Resource: https://amp.pharm.mssm.edu/lnchub/

Genes (100):
ACAT1, ACSS3, AMPD3, ARL6, ATP10D, ATP6AP2, ATP6V0A4, ATP6V0C, ATP6V0D2, ATP6V1A, ATP6V1B1, ATP6V1D, ATP6V1G3, AVPR1A, BSND, CA12, CFTR, CKMT2, CLCNKB, CLDN8, CLNK, CNTNAP5, CR1L, DEFB1, DMRT2,
DUSP15, ERP27, FGF9, FOXI1, FOXI2, GABARAPL1, GALNT17, GCOM1, GLDN, GPAT3, GPRC6A, HEPACAM2, HSD11B2, INPP5J, INSYN1, KATNAL2, KIF13B, KIF21A, KLHL3, KLK15, KRTAP5-3, KRTAP5-8, LAMB4, LIN7A, LOC107983987,
LRIT3, LRRC14B, MOB1B, MUC20, MYRIP, MYZAP, NKX6-1, NNT, NR3C2, NRG2, NSUN7, ODAD3, OGDHL, OR1L8, OXCT1, PACRG, PLA2G4F, PLCG2, PLCL2, PPARGC1A, PRDM4, PRKAG2, PVALB, PXK, RCAN2,
RNF152, RTP2, SCIN, SLC16A7, SLC43A2, SLC4A1, SLC4A9, SMIM34, SMIM5, STAP1, SYT10, SYT17, TANGO2, TBC1D1, TBC1D14, TFCP2L1, THSD7A, TIMD4, TMEM116, TMEM213, TMEM38A, TMEM61, TRIM50, TSPAN5, ZDHHC23
